Pathway: cGMP effects
Species: Rattus norvegicus
Database: Reactome, Enrichment Map gene sets
Identifier: 10185497
Note: members projected from human orthologs

Genes (11):
Pde9a, Pde1b, Prkg1, Pde10a, Irag1, Prkg2, Pde1a, Pde11a, Pde2a, Itpr1, Pde5a
